dementia
Danio rerio, Alliance of Genome Resources disease annotations

A cognitive disorder resulting from a loss of brain function affecting memory, thinking, language, judgement and behavior.

Identifier: DOID:1307
Synonyms: Amentia; amentias; dementias; familial dementia; familial dementias; senile paranoid dementia
Parent terms: is a cognitive disorder; is a Diseases of the Aged
Child terms with annotated genes: deafness-dystonia-optic neuronopathy syndrome (3); MAST syndrome (1); ITM2B-related cerebral amyloid angiopathy 2 (2); hereditary sensory neuropathy type 1E (1); Huntington's disease-like 2 (2); amyotrophic lateral sclerosis-parkinsonism/dementia complex 1 (1); Kohlschutter-Tonz syndrome (22); Alzheimer's disease (582); Creutzfeldt-Jakob disease (29); Lewy body dementia (33); Huntington's disease (167); Gerstmann-Straussler-Scheinker syndrome (2); vascular dementia (53); Frontotemporal Lobar Degeneration (65)
Further genes annotated only to more specific terms: 733
Evidence codes: IEA electronic annotation

Associated genes (53):
- neflb (neurofilament light chain b): marker via orthology, IEA based on NEFL (Hsa)
- calhm2.1 (calcium homeostasis modulator family member 2, tandem duplicate 1): implicated via orthology, IEA based on Calhm2 (Mmu)
- bdnf (brain derived neurotrophic factor): implicated via orthology, IEA based on BDNF (Hsa)
- chmp2bb (charged multivesicular body protein 2Bb): implicated via orthology, IEA based on CHMP2B (Hsa)
- grna (granulin a): implicated via orthology, IEA based on GRN (Hsa)
- vcp (valosin containing protein): implicated via orthology, IEA based on VCP (Hsa)
- bace1 (beta-secretase 1): implicated via orthology, IEA based on Bace1 (Rno)
- grnb (granulin b): implicated via orthology, IEA based on GRN (Hsa)
- chmp2ba (charged multivesicular body protein 2Ba): implicated via orthology, IEA based on CHMP2B (Hsa)
- mapta (microtubule-associated protein tau a): implicated via orthology, IEA based on MAPT (Hsa)
- hmgcra (3-hydroxy-3-methylglutaryl-CoA reductase a): implicated via orthology, IEA based on HMGCR (Hsa)
- nrg1 (neuregulin 1): implicated via orthology, IEA based on NRG1 (Hsa)
- lrpap1 (low density lipoprotein receptor-related protein associated protein 1): implicated via orthology, IEA based on LRPAP1 (Hsa)
- il1b (interleukin 1, beta): marker via orthology, IEA based on Il1b (Rno)
- igf1rb (insulin like growth factor 1b receptor): implicated via orthology, IEA based on IGF1R (Hsa)
- pla2g7 (phospholipase A2, group VII (platelet-activating factor acetylhydrolase, plasma)): marker via orthology, IEA based on PLA2G7 (Hsa)
- optn (optineurin): marker via orthology, IEA based on OPTN (Hsa)
- pdgfbb (platelet derived growth factor subunit Bb): marker via orthology, IEA based on PDGFB (Hsa)
- pdgfba (platelet derived growth factor subunit Ba): marker via orthology, IEA based on PDGFB (Hsa)
- npy (neuropeptide Y): marker via orthology, IEA based on NPY (Hsa)
- baxa (BCL2 associated X, apoptosis regulator a): marker via orthology, IEA based on Bax (Rno)
- maptb (microtubule-associated protein tau b): implicated via orthology, IEA based on MAPT (Hsa)
- insrb (insulin receptor b): marker via orthology, IEA based on INSR (Hsa)
- fus (FUS DNA/RNA binding protein): implicated via orthology, IEA based on FUS (Hsa)
- adipoqb (adiponectin, C1Q and collagen domain containing, b): marker via orthology, IEA based on ADIPOQ (Hsa)
- nos2b (nitric oxide synthase 2b, inducible): implicated via orthology, IEA based on NOS2 (Hsa)
- vldlr (very low density lipoprotein receptor): implicated via orthology, IEA based on VLDLR (Hsa)
- epob (erythropoietin b): implicated via orthology, IEA based on EPO (Hsa)
- pon1 (paraoxonase 1): implicated via orthology, IEA based on PON1 (Hsa)
- insra (insulin receptor a): marker via orthology, IEA based on INSR (Hsa)
- e2f1 (E2F transcription factor 1): marker via orthology, IEA based on E2F1 (Hsa)
- adipoqa (adiponectin, C1Q and collagen domain containing, a): marker via orthology, IEA based on ADIPOQ (Hsa)
- hmgcrb (3-hydroxy-3-methylglutaryl-CoA reductase b): implicated via orthology, IEA based on HMGCR (Hsa)
- gsr (glutathione-disulfide reductase): marker via orthology, IEA based on GSR (Hsa)
- tardbpb (TAR DNA binding protein b): marker via orthology, IEA based on TARDBP (Hsa)
- capzb (capping actin protein of muscle Z-line subunit beta): marker via orthology, IEA based on Capzb (Rno)
- gc (GC vitamin D binding protein): marker via orthology, IEA based on GC (Hsa)
- zgc:153993 (zgc:153993): marker via orthology, IEA based on Bax (Rno)
- igf1ra (insulin like growth factor 1a receptor): implicated via orthology, IEA based on IGF1R (Hsa)
- nefla (neurofilament light chain a): marker via orthology, IEA based on NEFL (Hsa)
- irs1 (insulin receptor substrate 1): implicated via orthology, IEA based on IRS1 (Hsa)
- egfra (epidermal growth factor receptor a (erythroblastic leukemia viral (v-erb-b) oncogene homolog, avian)): marker via orthology, IEA based on EGFR (Hsa)
- hsp90aa1.2 (heat shock protein 90 alpha family class A member 1, tandem duplicate 2): marker via orthology, IEA based on HSP90AA1 (Hsa)
- drd2a (dopamine receptor D2a): marker via orthology, IEA based on Drd2 (Rno)
- epoa (erythropoietin a): implicated via orthology, IEA based on EPO (Hsa)
- drd2b (dopamine receptor D2b): marker via orthology, IEA based on Drd2 (Rno)
- lrp8 (low density lipoprotein receptor-related protein 8, apolipoprotein e receptor): implicated via orthology, IEA based on LRP8 (Hsa)
- ngfrb (nerve growth factor receptor b): marker via orthology, IEA based on Ngfr (Rno)
- hsp90aa1.1 (heat shock protein 90 alpha family class A member 1, tandem duplicate 1): marker via orthology, IEA based on HSP90AA1 (Hsa)
- bcl2a (BCL2 apoptosis regulator a): marker via orthology, IEA based on Bcl2 (Rno)
- nos2a (nitric oxide synthase 2a, inducible): implicated via orthology, IEA based on NOS2 (Hsa)
- egfrb (epidermal growth factor receptor b (erythroblastic leukemia viral (v-erb-b) oncogene homolog, avian)): marker via orthology, IEA based on EGFR (Hsa)
- tardbpa (TAR DNA binding protein a): marker via orthology, IEA based on TARDBP (Hsa)
